mRNA cap binding complex binding
Mus musculus, Gene Ontology annotations

Binding to a mRNA cap binding complex.

Identifier: GO:0140262
Parent terms: is a protein-containing complex binding
Aspect: molecular function
Evidence codes: IDA direct assay; IEA electronic annotation; ISO sequence orthology

Genes annotated directly (4):
- Phax (phosphorylated adaptor for RNA export): enables, IEA; ISO
- Piwil1 (piwi-like RNA-mediated gene silencing 1): enables, IDA PMID:16938833
- Srrt (serrate RNA effector molecule homolog (Arabidopsis)): enables, ISO
- Zc3h18 (zinc finger CCCH-type containing 18): enables, IEA; ISO
